Organism: Homo sapiens
Source: Harmonizome dataset CTD Gene-Disease Associations (part 1 of 2)
Set type: disease
Association: gene-disease associations by manual literature curation
Measurement: association by literature curation

Genes (4607):
VWF, APOC3, EDN1, APOE, APOB, HP, ACE, GH1, VCAM1, CYP2C19, NOS3, CETP, LPL, LPA, ICAM1, NPY, PTGS2, MPO, MTHFR, CRP, CCL2, TNNT2, PON1, PON2, NPPB,
ALB, AGT, SLC12A2, CST3, GPX1, CBS, ADRB1, SELE, TNF, CAT, CASP3, IL6, IL1B, NOS2, SOD1, FOS, BAX, MAPK3, MAPK1, SOD2, HMOX1, TGFB1, TP53, JUN, RELA,
CYP3A4, AKT1, ABCB1, BCL2, VEGFA, PPARG, CXCL8, NFKB1, MMP9, MMP2, CDKN1A, CYP1A1, FAS, CYP1A2, IFNG, EGR1, PPARA, NFKBIA, SERPINE1, BDNF, IGF1, NR3C1, CCND1, NFE2L2, IL10,
LEP, FN1, GSR, COL1A1, CLU, MYC, CASP9, SPP1, NQO1, GSK3B, PRL, DDIT3, CYP2E1, TIMP1, HSPA5, PCNA, IL1A, GSTP1, CXCL10, LHB, CEBPB, NR4A1, EGFR, ATF3, IL4,
BCL2L1, ADIPOQ, CASP8, LDLR, HSPA1A, CCL5, CASP7, CYP1B1, ALDH1A1, CYCS, CYP2C9, FASN, INS, GCLC, TFRC, MKI67, CDKN1B, DUSP1, MAPK8, BAD, APP, STAT1, HSPB1, GFAP, CCN2,
CD44, CTNNB1, FABP4, SCD, FABP1, HMGCR, PRKCA, FASLG, STAT3, CSF2, FSHB, CXCL1, CD36, HSPD1, SQSTM1, CCNB1, SGK1, HSP90AA1, CDH1, FGF2, CTSB, SREBF1, ANXA3, INHBA, GSTM1,
HSPA8, PPARGC1A, CAV1, CCNA2, GAPDH, IGFBP3, PLAT, MMP3, CYBA, NPPA, MSMO1, GADD45A, SLC22A2, REN, CCL3, JUNB, STAR, AQP3, MT2A, IGF1R, TIMP2, UCP2, GCLM, ABCA1, THBS1,
TH, NR1I2, TNFRSF1A, XBP1, MAP2K1, UGT1A1, PDGFRB, CALR, ACOX1, MGST1, CEBPA, C3, MDM2, GPX3, ABCG2, BIRC5, HSPA1B, RB1, ANXA2, APEX1, COL1A2, MAPK14, ESR1, DUSP6, ACTA2,
CCND2, KCNH2, CXCL2, SELP, LCN2, ABCC4, ID2, CCND3, MYH7, CPT1A, ABCC1, ABCC2, ATP2A2, SCARB1, CD14, H2AX, G6PD, CHEK2, SLC2A3, CASP6, TNFSF10, TAGLN, S100A8, PRKCB, GJA1,
ABCB11, GPX2, SOCS3, KLF4, ATF2, NGF, PDGFRA, CREB1, MMP1, ANXA1, ACADM, MT1A, ATP5F1B, IL18, ABCC3, BNIP3, RGS2, EDNRB, MBP, POR, PARP1, XDH, CASP4, EIF4EBP1, STC2,
ITGB1, FOSL1, AHR, HMGCS2, PDIA3, ATP1A1, HRAS, CCNE1, SRC, NCF1, ADM, NUPR1, BID, DUSP5, PTGS1, HMGB2, PDK4, CCNG1, BCL2L11, IGFBP1, ASNS, ID1, HMGCS1, IL2, POMC,
ATF4, ANGPTL4, IRS1, TXNRD1, ECH1, APOA1, TOP2A, CDKN2C, ADRB2, TLR4, IL12B, PPP1R15A, COL3A1, COMT, INSIG1, PGK1, ACO2, CYP19A1, VIM, TGFB2, CTSD, BGLAP, STMN1, MAOA, GSTM2,
TNFRSF11B, ALPL, NDRG1, CXCL5, CYP7A1, CYP17A1, TGFB3, PTK2, ECI1, CASP1, CYBB, FADS2, SLC2A1, AVP, PGR, SLC3A2, POU5F1, GSTA4, SLC7A11, HGF, MAPT, SP1, GSTM3, CYP2D6, EPHX1,
CDK4, GDF15, NREP, PER1, KRT8, ARG2, AR, CCNB2, KDR, TF, CTSK, HPGD, PSAT1, MTOR, HSD11B1, HIF1A, SERPINB5, SLC2A4, PHLDA1, BAK1, GPAM, IDI1, TK1, MAP2, CRYAB,
SNCA, CD86, CTSL, CDK1, BMP4, NR1I3, IGFBP2, JAK2, TGFA, ANXA5, SQLE, TRIB3, CPT1B, GADD45B, HDAC1, MYH6, PRDX2, CDK2, NOS1, GAD1, CYP11A1, GADD45G, IGFBP5, LOX, CHEK1,
G0S2, TSC22D3, S100A9, DKK1, SYP, GPT, TXNIP, JUND, ESR2, LSS, NR1H3, BIRC3, ATP5F1A, NUSAP1, UBE2C, DDIT4, BUB1, ACADL, IL1RN, LTF, SLC22A1, CFD, AKR1C3, ARG1, HSD17B4,
TNFSF11, MAPK9, GSTT1, FABP3, CA2, CXCL12, GOT2, OXT, PRKCD, CP, APAF1, SMAD3, ALAS1, GAL, PDIA4, RHOA, ID3, PLAU, CXCR4, SLC22A5, CTH, GREB1, F2, TPM1, ARC,
SLC2A2, ADIPOR2, SULT1A1, PTEN, GSTA1, EGR2, NTRK2, TXN, ACSL1, CCL7, RAF1, GSN, IER3, SPARC, OLR1, ETS2, SELENOP, FOXO1, EDNRA, CREBBP, SIRT1, IGF2, EZR, PMAIP1, GNB1,
CES2, HBEGF, NOX4, CALM1, NFIL3, P4HB, HADH, CALCA, HSPH1, GSTA3, LDHA, RUNX2, SCNN1A, MAP2K6, MT3, HSP90B1, GSTA2, HSPE1, GOT1, TNFRSF10B, GEM, EIF5, GATA4, F5, FKBP4,
ALDH2, TIMP3, ODC1, DNAJB1, TSC22D1, IL33, AREG, HSD11B2, F2R, BUB1B, TPI1, F3, ARNT, ENO1, SERPINB2, VLDLR, PHYH, TNC, THRSP, ACACB, ECHS1, ARHGDIA, CYC1, ENC1, ENO3,
ADORA1, ACTB, ATM, CYP3A5, TJP1, SLC6A4, CKB, YWHAE, DNMT1, PDGFA, LIF, ABCC5, ITGAM, PLPP3, ELF3, CASP2, F7, ACO1, IL1R2, IFRD1, B2M, DNAJB9, CEBPD, HSPA9, AKAP12,
PPP1R2, CLDN1, NRP1, TGFBR2, ME1, MAFF, LMNA, PHGDH, PLA2G7, SLC27A2, RACGAP1, CYP2B6, PLA2G4A, OGG1, AURKA, EIF2AK3, CDC42, NCF2, CSF1, DRD2, PRKCE, MAL, ZFP36, BAG3, UCHL1,
CX3CL1, RAD51, CDKN2A, KPNA2, DHRS3, KIF23, CDKN1C, PSMB4, PCK1, CFTR, PRLR, CKS1B, ASAH1, PBK, SESN1, FABP5, SLC16A1, TYMS, SCD5, FOSB, MGLL, FKBP5, DGAT2, ITGA2, ACACA,
SOD3, UNG, TGM2, FBP1, BCL3, SERPINE2, FDFT1, FOXO3, HSF1, GHR, SMAD7, ASS1, TIPARP, PRKCZ, DHFR, GSTK1, RAMP1, HERPUD1, CYP24A1, EHHADH, RRM2, RPL6, FGB, MCL1, SLC27A1,
CSRP3, CAMK4, HSD17B2, C1S, AKT2, BTG1, CREM, ELOVL6, BIK, ACAA2, TMPO, DNMT3B, PIK3R1, CDC6, TNFRSF1B, ALDOA, CDC25A, FHL2, EGLN3, NFE2L1, LTBP1, MGP, IL33R, BRCA1, CITED2,
GRB10, GATA3, PRDX6, MCM2, VDR, ACSL5, UGT2B17, MCM6, TNFAIP3, CYP4B1, EEF1A1, PER2, SERPINH1, GLUL, EIF2S1, GRIN2A, SERPINA3, DCLK1, GUCY1B1, DEPP1, PENK, PKM, ACTA1, EEF2, HSP90AB1,
MMP12, VDAC1, TAC1, MMP13, WIPI1, MYH10, PRKAA1, MT-CO1, SLC29A1, NRF1, IL5, AURKB, FMO1, GDPD3, SLC7A5, GAP43, DPP4, RARA, EPHX2, BBC3, GCH1, PLAUR, E2F1, ITGB3, FST,
BMP7, RAC1, EFNB2, FMO5, KRAS, BTG2, MGMT, SFTPB, GPC1, CTSS, RXRA, CFL1, MYB, PROC, PHB1, KIF20A, CCL4, MAP2K2, UGT1A6, CYP2C8, EPCAM, CPT2, CYP26A1, IL1R1, TACC3,
KLF9, CDC25B, FBXO32, DES, CFLAR, LIPC, CENPU, SPON1, TFPI, SRXN1, XIAP, S100A4, COX5A, SLCO2A1, ERP29, TRAF6, MUC1, HNF4A, MMP7, BHLHE40, SLC1A2, COL6A3, RPS6KB1, TIMM10B, ACOT7,
TNFRSF11A, UGDH, CD9, CAPN2, IGFBP4, CD68, HAL, PSMB2, TPD52L1, IVNS1ABP, PPIA, OCLN, IL11, ABCG1, GAS6, ANGPT2, ITPR1, FGA, CD40, THBD, GSTT2, LDHB, CTSH, ANKRD1, ESRRA,
IL13, SAT1, GSS, AQP4, CDH2, GPX4, ZEB1, HELLS, MET, CDC20, CAMK2A, S100B, TFF1, ACHE, MGST3, EEF1G, KRT18, PDZK1, UNC5B, ITGB2, HMGB1, NFKBIZ, GLS, RBL2, NR3C2,
ACTG2, PTGES, AGER, ALDH6A1, PECR, CASP12, SLC7A7, GNAS, EGF, SRD5A1, CDKN2B, ALAD, FGFR2, ALOX12, SST, PLTP, GNAI2, SLC11A2, CRH, NFKB2, SLC1A3, EBP, ETFB, TUBB3, CCR5,
GCK, GSTZ1, BMAL1, STAT6, FAM107A, KLF6, UBB, FLNB, MFGE8, SLC25A20, TFAM, NME1, COX5B, ALAS2, AIFM1, RUNX1, FADS1, PECAM1, PLCB1, PCK2, AKR1C1, BECN1, SHMT1, ATP1B3, NME2,
PDLIM1, KLF5, HSPA1L, AP1S1, CCL20, PLIN2, TAT, PDIA6, CNN1, LAMC1, SORL1, F8, HSPA4, GPD2, RTN4, TPM3, PLCG1, ALDOC, PF4, CCT2, GFRA1, GPNMB, EP300, PLG, GRIN1,
AGTR2, CEACAM1, BHMT, TGFBI, PTK2B, RAB31, IKBKB, CKS2, TTR, SLC40A1, DIO2, TNFAIP8, E2F2, EHMT2, WNT5A, IL12A, GSTO1, IDH1, DNMT3A, IGFBP7, BACH1, POLD1, INSR, VCL, EFHD1,
TCF3, FAM20C, PTTG1, CYB5A, TRAF2, KNG1, SDC1, SLC9A1, MMP14, NRG1, FGFR1, HSD3B1, RGCC, PLPP1, EIF4B, ITGA5, MTHFD2, BRAF, NES, MCM7, CD40LG, PROM1, MT1G, MYO1B, PSMC4,
DCN, JAK1, NR4A2, SERTAD4, PROS1, NRIP1, CYP4A11, ATP1B1, ATP5PO, PPBP, ARF1, PSMB3, KEAP1, DNAJA1, AOX1, AQP2, NOX1, GRIA2, TCP1, PGF, ELOVL5, FADD, TMT1A, CD4, GDF10,
ACAT2, CCN1, PC, NCOA3, FABP2, APCS, CSF3, RGS4, ITGA3, MEF2A, PPP2CB, CDKN3, TCF4, LITAF, CHAC1, SMOX, ABCD3, MTTP, NDC80, CYP27A1, ACLY, UGT1A3, G6PC1, CACNA2D1, STK11,
IFI27, CMBL, HSPB8, PSEN1, EFNA1, TIMM17A, ANXA4, UGCG, KIF2C, PPARD, NFKBIE, QSOX1, ADH1A, SLC25A4, SMAD2, TSHB, AKR1B10, LGALS3, RPS6, ARL4C, NOL3, DMBT1, AGR2, HIGD1A, HRK,
CDK5, UHRF1, APOA4, H1-2, HOMER1, SPHK1, GLDC, KCNJ8, CNR1, TUBA1A, MT1X, VEGFC, EIF4E, HMOX2, MYBL2, CRAT, SLC23A2, RAMP2, SLC22A7, HINT1, LYN, CDCA8, FGF9, SOCS1, LGALS1,
SLC20A1, FOSL2, HSPA2, MAOB, TP53INP1, PAK1, CSF1R, KLHL24, COX4I1, CUX1, HAVCR1, PPP1R1B, ERBB2, DGAT1, GPD1, DBP, CENPA, COL4A1, SOCS2, TMC4, ANPEP, LEPR, IDH2, FGF21, DEPTOR,
PTH, SMC4, NCOA2, SLC30A1, HSPA4L, TNFRSF12A, EGR3, SDC2, EZH2, GRIN2B, VCAN, CHUK, KCNA5, SLC7A8, YWHAB, HSD17B10, CALD1, MARCKS, GNRH1, MCM4, PMP22, FTH1, CD38, SLC22A3, PLSCR1,
SLC7A2, MELK, PDE4DIP, SLC5A1, CD52, KRT15, DTYMK, PRDX1, DNAJB4, OAT, MAP1B, CCNA1, TNFRSF21, RND3, NTRK1, CLDN4, IRF7, IDH3A, ACSL3, MACROH2A1, MCM5, SULF1, DMAC2L, SLC22A6, STAT5A,
LBP, ASPM, LHCGR, LCAT, KRT19, PIM1, SHCBP1, GRB2, NR1H4, TNFAIP6, PRC1, ISG15, FXYD5, TACSTD2, AHCY, LMCD1, TFF3, THRB, CYP7B1, DDC, UGT1A9, FBN1, SFN, ACP5, HNRNPA1,
HSD17B11, RIOK3, IGF2R, WARS1, TFDP1, ALDH7A1, GLRX, CCNF, CD74, ERRFI1, PRNP, TIMM23, PEBP1, SULF2, DFFA, MX1, NEDD9, AQP9, ALDH3B1, ST13, FCGR2A, SDC4, S100A6, CPE, SAA1,
FANCI, TNFRSF25, NLRP3, STEAP4, LRG1, CLDN7, PRKCG, DUSP8, PDE4B, STIP1, RELB, ACADVL, TNFSF9, PSMC5, NCOA1, CCR2, ADORA2A, CFB, PFKFB3, GRIA1, MRPS18B, NDUFS8, LY6D, FCER1G, FSHR,
CCN3, ACAA1, NDUFS1, SPSB1, PDGFB, IL2RA, PLK3, SLC6A6, INHBB, TEK, BNIP3L, NPY1R, SLC5A3, CLCN3, MT-CO2, ID4, PPP2CA, TRIP13, NFKBIB, SELENBP1, ADAMTS1, FYN, NFATC4, RPA3, JAG2,
CDC25C, DLGAP5, NR2F2, NUCLEOLIN, UGT1A8, SUCLG1, DHCR7, GSTM5, ERBB3, KIF4A, CAP2, ALDH3A2, NR5A2, ECE1, OSGIN1, PARK7, SLPI, EPO, MRAS, GRB14, PCDH7, FDPS, RBPMS, ATP7B, ABL1,
SERPINC1, BCAT1, THRA, GDNF, TPP2, WFDC2, HNRNPH1, LXN, ABHD11, PDPK1, VDAC2, NOTCH1, MAP1LC3B, ABAT, MAP3K8, NR1D1, SIRPA, CDH13, LOXL1, NR1D2, SHC1, CCR1, DAG1, ANTXR1, GNB2,
MYLK, NEXN, ATG7, TERT, MAP1A, KLF10, TLR2, REL, ECT2, IFIT3, DECR1, EPOR, ERCC5, HDAC2, PRKACA, PLS3, AQP1, FLT1, SLC47A1, SDHB, PDLIM2, ERN1, CISH, VNN1, CIRBP,
ALCAM, LAMC2, HPRT1, SLC22A8, ROCK2, TMSB4X, SLC25A25, VCP, OXTR, LAMA5, NPM1, PTP4A1, WNT4, FEN1, NDRG2, SLC1A5, ITGA1, KCTD12, SLC12A4, FZD5, MAP1LC3A, CFI, CD24, LYZ, PPIF,
OLFML3, RACK1, KIF15, ASPH, ABCB4, BMP2, SLC6A2, CXCL9, FUBP1, XRCC3, KIFC1, ATP1A2, ACTR3, RPS19, PA2G4, TUBA4A, PPP3CA, SLC31A1, CMTM6, NDUFS2, PIK3CA, AMPH, AFP, RAD51AP1, SPTBN1,
FOLR1, LAMB3, HAPLN2, SERPINI1, GLB1, PTPRG, NR0B2, ITGA6, PIR, PRDX3, SFPQ, CA4, ECI2, MIF, ORM2, PRSS8, ARRB2, TOB1, COQ8A, CCNG2, COL18A1, FGF7, P2RX4, TSKU, KCNK1,
ARRB1, UBE2B, BLNK, DRD1, PROCR, HSD17B3, SPAG5, PRKAA2, NINJ1, SRM, TMEM97, PBLD, NELL2, PFN2, ADCY7, OLFM1, HPCAL1, KLF15, ITGB5, MSR1, SMAD1, CLK1, HADHB, ANLN, ADORA2B,
RRM1, UBC, SOX4, IFIT1, ENPP2, PTGDS, MYL9, PSMA2, PSRC1, CYP27B1, RPS6KA3, FOXA2, GART, HDAC4, TNS3, STK17B, CIDEB, GCG, WEE1, FGF1, LIPH, CAMK2B, TSC2, ANGPT1, HBB,
RASA1, BIN1, AK3, CRK, CA12, DICER1, SLC19A1, NTS, AKR1B1, DRD3, ATP5F1C, RASA3, CHRNA4, TMSB10, TGM1, SLC39A8, S100P, INSIG2, C1QA, NAT1, DHRS2, CYP2F1, PSMC3IP, BHLHE41, STAT4,
CFH, SLC8A1, MAP2K4, CA3, TFPI2, HTRA1, HK2, NDUFA9, STK24, ADCY9, KCNK2, HTR2A, YWHAH, LY96, MKNK2, SYNE1, CH25H, GSK3A, TPP1, CRIP1, PER3, SLC15A1, CLDN5, SLC25A5, NAMPT,
SLC10A1, PNP, NHERF1, MME, CGA, SLC22A4, APOA2, LIPE, CCK, SLC18A2, HAMP, RELN, HBP1, GRIA3, NCAM1, MAP2K3, CXCL14, SMPD1, CCNC, EIF1, IFITM3, MSMB, TUBA8, KCNK5, GGT1,
CCL11, PNPLA2, LTB, NRP2, CXADR, CSAD, MMP8, BCAR3, IFNA1, CBR1, PKIB, SFTPD, ABCF2, XRCC5, PLOD2, SREBF2, EIF5A, RNASE4, RASD1, SCP2, LIFR, IRS2, KIT, LAMB1, H19,
CACNA1C, SH3GL3, ERBIN, PHLDA2, LIG1, MMP10, RCAN1, INHBE, MAP7, CTBP2, HEXA, CCN4, RAI14, RBP1, IL6ST, AGTR1, NBN, GPAT3, STAT2, CYB5R3, KLK3, MT1M, MBD3, ATP2B1, SERPINB1,
BDH1, CD8A, GNRHR, CAPNS1, NAB1, BMI1, BLM, PDCD4, MYD88, ACAT1, HADHA, CYP51A1, HOXA1, DST, EGLN1, ANG, PDLIM7, GAS1, F12, POLD4, GALM, RHOBTB1, MYOF, MAFB, C1QB,
DUSP4, PLD1, S100A14, SLC25A24, GDE1, FPR1, SLC4A4, IHH, PEX11A, TDO2, SAA3P, CROT, PTX3, TBX3, TGIF1, ACSBG1, COX6A1, FXYD3, MYL1, PIGR, PAK2, NDUFAB1, GABARAPL1, AIF1, DYNLL1,
H3-3B, DNAJB6, PSMC2, IER5, PRMT1, IFITM1, SORT1, ZBTB16, MTF1, TAP1, ETS1, NT5E, RPSA, RARB, DCAF8, SYTL2, FGG, ABCG5, DHCR24, ALOX5AP, CSTB, E2F8, SOS1, UBE2L3, TANK,
GMFB, CHGA, OAS1, MBD1, GLO1, PTGIS, PPL, TNFAIP2, TSPO, SERPINA1, FOXM1, IGFBP6, MAF, CDK6, ACVR1B, APOC1, CD59, LGALS3BP, RBM3, FDXR, PODXL, USP2, BCO1, PGRMC2, PPP3CB,
SLC4A2, IL4R, UBE2D2, GALE, MARCKSL1, CYLD, RETN, SNAI1, LTA, GBP2, PLK2, KCNN4, CAMK2D, GTSE1, PSMA1, NR2F1, EEF2K, C5, MSH6, COX6A2, UBE2D3, CSE1L, SYNJ2, SAA2, TSPAN8,
ETFDH, CES1, UGT1A10, PDSS1, WAS, YES1, PTPRA, SIVA1, SEMA4D, SLC16A3, IRAK1, ISG20, PAICS, UGT1A7, AKR1C2, NID2, PDP1, MAP4, CCT6A, CACNA1A, ARHGEF7, IRF6, RSRP1, TUBB, PYCARD,
ELK1, EIF2A, SFRP2, CALB1, PRIM1, COL5A2, SNAI2, SHH, KYNU, ERCC1, SERPINA5, PGLYRP1, HNRNPL, ERCC2, HPX, MCAM, BAG1, DHRS4, SLC6A9, MTR, EVI2A, FANCA, ADAM9, RPL3, LRRFIP1,
SCNN1G, NME4, NCAPD2, BCL6, KLRK1, CBFA2T3, PEX1, CYP26B1, RSAD2, CIDEA, PTGER2, PPARGC1B, BDKRB1, FTL, PTGR1, RAN, NGFR, MAP3K1, CENPF, RAD50, PPAN, SLC14A2, FNDC4, SKAP2, CTTN,
CACYBP, EIF4G3, TCF7L2, RBBP8, RPS12, DLC1, PHLDB1, AHRR, POSTN, ADD3, AVPR1A, XRCC1, PTGER4, UCP1, SOX9, TOP1, TUBA1B, SDS, RASGRP1, HNRNPU, EIF3A, MAP2K5, PSMC6, FDX1, PAPSS2,
DUSP10, NFIX, TMTC2, UQCRH, CAPZB, GABPA, CNN2, KDM4B, TRAF3IP2, IL15RA, CYP8B1, GJB2, ACSS2, PPIB, DSC2, RPA2, GPRC5A, CBL, SPRR1A, KRT17, ZFP36L1, BIRC2, PLCD1, ITM2B, LMNB2,
MFN2, UQCRB, GRIK2, MMP16, TNFSF13, EIF2B4, PTPRR, ACTC1, MGST2, NEDD4L, GMNN, TNNI3, SLC1A4, RHOB, PCSK6, GLIPR1, HSD17B12, NNT, ERBB4, STK39, NFIC, AKR1A1, MICA, NDUFB7, FMN2,
TRIM36, DNMBP, TEX261, APOD, AK4, AMPD3, MAFG, SMAD4, TNFRSF9, RGS1, CDCA7, HPN, LPO, CHPT1, CSNK2A2, TM4SF1, ACSL6, NEDD4, PPID, FGR, PTPN21, TRIM28, SMTN, PIM3, SESN2,
LRP1, HK1, S100A11, CEBPG, CENPE, PGD, PKLR, FGFR3, MCM3, SORBS1, AGXT, OPTN, ERO1A, ALDH5A1, STAT5B, INHA, PIK3R3, TOP2B, ETV5, IVD, DLAT, LIPA, BCL10, GINS1, PGAM1,
HMGA1, RRAD, MCM10, COX7A2L, TP53I11, KRT6A, AQP8, CSF2RA, MATN2, CPM, RBKS, UROD, NDUFB2, LGR5, NF2, STK25, DAD1, MLX, MAT1A, SLCO2B1, DAB2, MAT2A, PSMB10, FABP7, NIBAN1,
MAP3K6, SPC25, SRGN, MSH2, IER5L, MSI2, PLPP2, CDC45, MCCC2, FUCA1, FHL1, MAP3K5, RGS3, ENDOG, RAC2, TP73, ILK, PPM1D, PALLD, PDE4D, IRF1, ZP3, MIR146A, SYT11, PAN2,
DUT, ACSL4, ANKRD13C-DT, ADAM19, PITPNC1, PSMD12, CTSE, LRP2, CKAP4, PSMD8, CEP55, TJP3, TRA2A, SFTPC, SLC20A2, FANCD2, SLBP, PPP1R10, PCLAF, CXXC5, COLEC12, VTN, FOXQ1, HIBCH, GLA,
PTN, RAD18, HPSE, USP1, MUC5AC, SDHA, YWHAZ, GSTM4, SPDL1, VHL, ADORA3, LOXL2, CRYZ, IRF9, RASGRP2, RORA, CANX, C4BPB, MEF2C, NUCKS1, NCOA7, FANCC, RGS10, CALCRL, DEK,
IFI6, SIRT3, TNNI2, RALGDS, PRKCQ, FRMD4A, MAPK7, YPEL5, IL6R, MB, CDCA5, EDN3, AS3MT, MAFK, PNRC1, TPD52, PLK1, RTN4R, MIR375, YBX3, SNCG, CPD, TRAF5, GNAO1, TACC1,
INA, SIRT2, TNFSF12, LHFPL6, SERP1, PLEC, TARS1, MXRA7, FGFR1OP2, MIA2, NAPA, ZNF354A, LILRB4, PES1, ALPI, ITGB6, CDH11, JUP, GRM1, RYR2, RPS6KA1, CSRP2, SMC2, DIABLO, NEFL,
CGB3, RBP4, KITLG, ACOT1, NEK6, COCH, CSTF3, GAD2, S100A1, GCKR, CCN5, EPAS1, ATP6V1B2, COX6B1, ACP3, SLC12A1, ARAF, RPL10A, SLC38A2, CHAT, DBI, ADA, SELL, GABRA1, CD80,
RCOR2, CLK3, UBE2A, RAB15, EFNB3, BTG3, MTUS1, ACKR3, TST, CAPG, NQO2, P4HA1, ADK, TP63, PTPN1, KIF11, FCGR2B, TSPAN31, ALG9, SLC37A2, ULBP2, ARPC3, FKBP1B, MYL2, UBE2H,
ATXN3, HMGCL, SLC26A4, GSPT1, PRKCI, RNPEP, CBR3, HMMR, HDC, ORM1, DLD, ASF1B, RBBP4, AKR1D1, HTR1A, ABCB9, MRPL18, RALGAPA1, PLEK2, RAD54L, ACADSB, TSLP, EREG, TFDP2, CXCL3,
ALDH4A1, CRY1, RPS10, FAM107B, KCND2, PSPH, NR5A1, CKAP2, AOC1, NOLC1, FBLN1, CTSC, MIR183, EMC3, HRH1, REG4, SH3KBP1, NCOA4, ECM1, LTBR, CDK5R1, PKP2, FGL1, TRIM16, NPPC,
ENPP3, L1CAM, ELOVL3, TBXA2R, SDF2L1, XPC, CLIC4, MT1E, NUF2, CSRP1, GATA2, S100A10, LMNB1, TMC5, KLK8, AGPAT4, RDH10, TLN1, CHGB, TNK2, PLIN4, QPRT, PCBP1, EMP1, KRT5,
CD83, PSMA4, GABRG2, H4C3, NOG, ATP5F1E, SCGB1A1, PDCD5, APRT, FLNC, CRELD2, EIF2S2, RPS6KA2, GULOP, AZGP1, PCOLCE, CD48, MIR191, IFNB1, RXRG, PTCH1, CDT1, NCAPG, MALAT1, HMGA2,
PRSS23, UBE2T, ALG2, BCL2L13, RCN3, RNASE1, RUVBL2, MYH14, PPM1G, RPN1, INMT, MRPS6, MIR15B, CREG1, SLC13A2, GAB1, FRZB, FBXO30, DFFB, ATP5PD, RORC, MMUT, EIF3F, SET, MEOX2,
IDO1, NFATC3, PPP1CA, IQGAP2, ALDH9A1, ADAM17, PSAP, GPER1, LCK, BACE1, GNAI1, TUBB2A, TYR, CD55, ATF6, CAMKK2, ATAD2, CLIC1, RHEB, COTL1, ITIH4, PLAAT3, NDUFV2, CCPG1, TRAP1,
KCNA3, ADIPOR1, HSD17B7, COL5A1, UAP1, GALT, RGL1, SLC39A7, KCNJ4, HOMER2, MVP, MECP2, P2RY6, FMOD, SKP2, BCL2A1, HIPK2, NAP1L1, TPX2, PTMA, CD47, S100G, GSDME, ISL1, GNG3,
VAPA, PMEPA1, ASL, RHOU, ENG, SLC10A2, CTPS1, FSCN1, UGT1A4, FIGNL1, UQCRC2, MTHFD1, TNFRSF18, GZMA, DDX17, PPT1, MR1, CLK4, KMO, DLG5, GRIK5, SLC44A4, WSB2, RFTN1, SUV39H2,
GIPC1, COL11A1, MXD1, RFC3, AHNAK, H6PD, TSC1, ADH5, ARPC1B, E2F3, ST3GAL5, TNNC1, TGFBR1, TXN2, F2RL1, MAPK10, PPP1R12A, ALDH1A3, GLUD1, HNRNPA2B1, GJB1, SRSF11, H4C8, RGS17, NDUFA13,
RPIA, TYK2, REV1, FGF13, ATP6V0C, RASGRF1, SNRPB, AP1G1, RPL21, SULT2A1, GCNT2, CTF1, FAM171B, ACADS, CRIP2, SCARB2, SOX18, CTRL, UQCRC1, PIGC, CARS1, XPA, OPRM1, HTR2C, KCNMA1,
IKBKG, POLE2, GHRL, PDYN, SPTAN1, ALDOB, DCT, CRISPLD2, HSD17B6, PFKM, GRK5, MT1H, PSMC3, NAB2, LAPTM5, APLP2, CDC37, UBTF, PCP4, ARHGAP22, KRT4, SP7, ALOX5, NTHL1, ALDH3A1,
TRIB1, VASP, GATAD2B, EIF4A3, TRPV1, ACTN1, PDHA1, NID1, SERINC3, DDB2, KAT2B, FBN2, DNAJA2, CCT3, QARS, COL4A2, SF3B3, DAP, MYH9, RET, ITGB4, CDCA3, UPP1, FLRT2, CTSZ,
PLD3, KIF3A, MYBBP1A, REV3L, GALNT10, GALNT3, CRYAA, NPTX2, RNF4, FOXJ1, RNF13, ZMYND8, FGFBP1, CLOCK, CYP4F2, ITGAX, CHI3L1, SCT, SLC13A3, FZD2, CHAF1A, MDH2, TAGLN2, CS, BMPR2,
RPS27L, CDO1, ALDH1A2, ADRA1B, TOMM40, PIK3C2A, LRIG1, ACAD9, TAX1BP1, COX15, KCNJ5, KCNB1, NDUFS3, PTER, COX7A1, WNT11, BCKDHA, CHST6, SLC49A4, MS4A6A, TOM1, PPP2R2C, PI4KA, TP53I3, BOK

Gene list: Cardiovascular Diseases
Link: http://ctdbase.org/detail.go?type=disease&acc=MESH:D002318
